increased trophoblast glycogen cell number
Mus musculus, Mouse Genome Informatics, Mammalian Phenotype annotations of single-gene genotypes

greater number of the glycogen-accumulating trophoblast cells that arise in the junctional zone of the placenta

Identifier: MP:0012108
Parent terms: is a abnormal trophoblast glycogen cell morphology

Genes whose perturbation gives this phenotype (3):
- Esx1 (extraembryonic, spermatogenesis, homeobox 1): Esx1<tm1Bhr>/Esx1<tm1Bhr> PMID:9806555; Esx1<tm1Bhr>/Y PMID:9806555; Esx1<tm1Bhr>/Esx1<+> PMID:9806555
- Phlda2 (pleckstrin homology like domain, family A, member 2): Phlda2<tm1Bty>/Phlda2<tm1Bty> PMID:12032310; Phlda2<tm2Bty>/Phlda2<tm2Bty> PMID:12032310
- Prl7d1 (prolactin family 7, subfamily d, member 1): Prl7d1<em1Liga>/Prl7d1<em1Liga> PMID:31012985
